Transposition of Great Vessels
Homo sapiens, Harmonizome dataset CTD Gene-Disease Associations

A complex congenital heart defect in which the aorta arises from the morphologic right ventricle and the pulmonary artery arises from the morphologic left ventricle. (Human Phenotype Ontology, HP_0001669)

Link: http://ctdbase.org/detail.go?type=disease&acc=MESH:D014188
Set type: disease
Association: gene-disease associations by manual literature curation
Measurement: association by literature curation

Genes (155):
CFC1 GDF1 ASL MYC CYP2E1 WIPI1 MMP13 CCND1 ABCC4 STAT3 TGIF1 IGFBP3 PIR PFKFB3 TAT CD36 ABCC3 CYP3A4 ULK2 SOCS2 SAT1 GSTO1 GSR ODC1 DUSP1
ACIN1 NFKB1 NEFH ALDOA TAGLN CTSL GPX1 LGALS3 TANK NQO1 S100A8 TIMP1 EPHX2 ARNT TCF3 BLNK MEOX2 HDAC3 DDR1 GADD45A SDS EIF3A IRS1 CCN1 CDKN1B
KRT8 ZEB2 OTC VEGFA COL1A1 EIF4EBP1 STAT5B RB1 NUPR1 GPAT3 CTSB PDLIM7 GSTM3 ATF4 GNAQ CAV1 CHKA FAS ELF3 TBXAS1 SERPINA3 DEPP1 NINJ1 CP UGT3A1
DDIT3 FOS PTMA KRT17 RELN NR2F2 MXD1 ARHGDIA LYN PRKCA EGLN3 SLC2A1 EVI2B VCL MAFB RELA BRAF GDF15 IRF7 CYP2C19 FOLR1 E2F8 NREP DCBLD1 CDX4
EIF5 XDH CLU TCF4 HOXB4 CEBPB SREBF1 XIAP ALDH1A1 AKT2 B3GALNT2 TP53 CDK4 SLC22A7 CBS CD55 LPL HSPA1A CDC25A CDH1 GSTP1 FOSL2 GAS6 EZR SLC75A1
RNF152 CYP2C8 HAND2 ICAM1 CCNE1 JAG1 HADH ABCB1 CYP17A1 PTP4A1 JAK1 SLC5A5 GSTA2 IFT57 SIN3A AIMP2 VLDLR TSPO CYP1A1 UNG CDK2 ANKRD44 RAB2A GCK PKDCC
KLF9 IGFBP2 CYP24A1 STK24 FGB
